Organism: Danio rerio
Source: Alliance of Genome Resources curated wild-type expression (part 2 of 3)
Aspect: zebrafish anatomy
Further genes annotated only to more specific terms: 937

Genes expressed here, continued:
- trpv4: (Larval:Protruding-mouth, RNA in situ) PMID:17161658
- ofcc1 (orofacial cleft 1 candidate 1): (Hatching:Long-pec, RNA in situ) PMID:25963169; (Pharyngula:Prim-25, RNA in situ) PMID:25963169
- casp7: (Larval:Day 4, RNA in situ) PMID:29791492
- b3glctb: (Larval:Day 5, RNA in situ) PMID:28926587; (Larval:Day 4, RNA in situ) PMID:28926587
- itga8: (Hatching:Pec-fin, RNA in situ) PMID:27265864; (Larval:Protruding-mouth, RNA in situ) PMID:27265864; 1 more
- tlr4bb (toll-like receptor 4b, duplicate b): (Pharyngula:Prim-5, RNA in situ); (Segmentation:20-25 somites, RNA in situ); 6 more
- tnfaip8l1: (Hatching:Long-pec, RNA in situ); (Pharyngula:High-pec, RNA in situ); 5 more
- amer1: (Larval:Day 5, RNA in situ) PMID:38255806; (Pharyngula:Prim-5, RNA in situ) PMID:38255806; 3 more
- casp21: (Larval:Day 4, RNA in situ) PMID:29791492
- anos1a (anosmin 1a): (Pharyngula:High-pec, RNA in situ); (Hatching:Long-pec, RNA in situ)
- nkx2-3 (NK2 homeobox 3): (Pharyngula:Prim-25, RNA in situ) PMID:28746880; (Hatching:Long-pec, RNA in situ) PMID:42201244; 2 more
- adipoqb: (Pharyngula:Prim-25, RNA in situ) PMID:18489000; (Hatching:Pec-fin, RNA in situ) PMID:18489000
- avpr1ab: (Hatching:Long-pec, RNA in situ) PMID:23830982
- plpp2b (phospholipid phosphatase 2b): (Segmentation:14-19 somites, RNA in situ)
- fgfr2: (Hatching:Pec-fin, RNA in situ) PMID:23850987; (Pharyngula:Prim-5, RNA in situ); 7 more
- cad: (Hatching:Long-pec, RNA in situ) PMID:15937129
- wls: (Larval:Protruding-mouth, RNA in situ) PMID:20652957; (Hatching:Long-pec, RNA in situ) PMID:20652957
- eif4ebp3l: (Hatching:Long-pec, RNA in situ) PMID:24143132
- faf1: (Pharyngula:Prim-15, RNA in situ) PMID:21295280; (Pharyngula:Prim-5, RNA in situ) PMID:21295280
- bmp3: (Larval:Day 4, RNA in situ) PMID:22876193; (Hatching:Long-pec, RNA in situ) PMID:22876193; 1 more
- tmem87b: (Hatching:Long-pec, RNA in situ) PMID:24694933; (Larval:Protruding-mouth, RNA in situ) PMID:24694933
- gnl2: (Pharyngula:High-pec, RNA in situ); (Segmentation:20-25 somites, RNA in situ); 5 more
- mxra5b: (Pharyngula:High-pec, RNA in situ); (Hatching:Long-pec, RNA in situ)
- cpsf1: (Larval:Protruding-mouth, RNA in situ) PMID:21330472; (Larval:Day 4, RNA in situ) PMID:21330472; 1 more
- col4a6: (Hatching:Long-pec, RNA in situ) PMID:41092388; (Larval:Day 5, RNA in situ) PMID:41092388; 3 more
- rdh10a (retinol dehydrogenase 10a): (Pharyngula:Prim-5, RNA in situ); (Hatching:Long-pec, RNA in situ); 5 more
- tbc1d17 (TBC1 domain family, member 17): (Pharyngula:High-pec, RNA in situ); (Hatching:Long-pec, RNA in situ); 5 more
- cd34: (Pharyngula:Prim-5, RNA in situ) PMID:16999953
- rad21a: (Hatching:Long-pec, RNA in situ) PMID:17567667
- mir27c: (Larval:Day 4, RNA in situ) PMID:28625871
- rerea: (Larval:Protruding-mouth, RNA in situ) PMID:17576618; (Hatching:Long-pec, RNA in situ) PMID:17576618
- hmx1: (Hatching:Long-pec, RNA in situ) PMID:23737474; (Pharyngula:Prim-15, RNA in situ) PMID:23068565
- fosab: (Larval:Day 4, RNA in situ) PMID:36077499
- lman1 (lectin, mannose binding 1): (Pharyngula:High-pec, RNA in situ); (Hatching:Long-pec, RNA in situ)
- lsr: (Segmentation:20-25 somites, RNA in situ); (Segmentation:26+ somites, RNA in situ); 5 more
- tbc1d10b: (Larval:Protruding-mouth, RNA in situ) PMID:34843939; (Larval:Day 5, RNA in situ) PMID:34843939; 2 more
- myo1hb: (Pharyngula:Prim-5, RNA in situ) PMID:29986156; (Larval:Protruding-mouth, RNA in situ) PMID:29986156
- tagln2: (Hatching:Long-pec, RNA in situ); (Pharyngula:High-pec, RNA in situ)
- rhbdl2: (Hatching:Long-pec, RNA in situ); (Pharyngula:High-pec, RNA in situ)
- birc5b: (Larval:Protruding-mouth, RNA in situ) PMID:19323830; (Hatching:Long-pec, RNA in situ) PMID:19323830
- igdcc3: (Pharyngula:Prim-15, RNA in situ); (Pharyngula:High-pec, RNA in situ); 2 more
- optc: (Pharyngula:Prim-25, RNA in situ); (Pharyngula:Prim-15, RNA in situ); 5 more
- nip7: (Segmentation:26+ somites, RNA in situ); (Pharyngula:High-pec, RNA in situ); 5 more
- ptenb: (Hatching:Long-pec, RNA in situ) PMID:16193492; (Larval:Day 5, RNA in situ) PMID:16193492
- grk4: (Hatching:Long-pec, RNA in situ) PMID:36810260
- hoxd4a: (Pharyngula:Prim-5, RNA in situ); (Pharyngula:High-pec, RNA in situ); 5 more
- esf1: (Pharyngula:Prim-5, RNA in situ) PMID:30073783; (Larval:Protruding-mouth, RNA in situ) PMID:30073783; 5 more
- tgfbi: (Hatching:Long-pec, RNA in situ) PMID:19097068
- fgf18a: (Hatching:Long-pec, RNA in situ) PMID:19562753
- twist1a: (Larval:Protruding-mouth, RNA in situ) PMID:19565261; (Larval:Protruding-mouth, RNA in situ) PMID:17929053; 3 more
- lgr6: (Hatching:Long-pec, RNA in situ) PMID:21570488; (Larval:Protruding-mouth, RNA in situ) PMID:21570488
- pa2g4a: (Pharyngula:High-pec, RNA in situ); (Hatching:Long-pec, RNA in situ)
- b3glcta: (Larval:Day 4, RNA in situ) PMID:28926587; (Larval:Day 5, RNA in situ) PMID:28926587
- her15.1: (Pharyngula:Prim-25, RNA in situ); (Pharyngula:Prim-15, RNA in situ)
- eya4: (Hatching:Long-pec, RNA in situ) PMID:18799547
- axin2: (Hatching:Long-pec, RNA in situ); (Pharyngula:High-pec, RNA in situ); 1 more
- ddit3: (Larval:Protruding-mouth, RNA in situ) PMID:27851892
- vgll4b: (Hatching:Long-pec, RNA in situ) PMID:29454044; (Larval:Protruding-mouth, RNA in situ) PMID:29454044
- foxi2: (Hatching:Long-pec, RNA in situ) PMID:23737474
- gpc4: (Larval:Protruding-mouth, RNA in situ) PMID:26459057; (Hatching:Long-pec, RNA in situ) PMID:26459057
- rfc2: (Hatching:Long-pec, RNA in situ) PMID:39368701
- mir200a (microRNA 200a): (Larval:Protruding-mouth, RNA in situ) PMID:15919954; (Hatching:Pec-fin, RNA in situ) PMID:21791527; 1 more
- otpb: (Larval:Protruding-mouth, RNA in situ) PMID:17074092
- ptch2: (Pharyngula:High-pec, RNA in situ); (Pharyngula:Prim-25, RNA in situ); 3 more
- iqgap1: (Pharyngula:Prim-25, RNA in situ) PMID:26286209; (Hatching:Long-pec, RNA in situ) PMID:26286209
- nr1d2b: (Larval:Day 5, RNA in situ)
- lhx6a: (Hatching:Long-pec, RNA in situ) PMID:25652838
- myo1ha: (Larval:Protruding-mouth, RNA in situ) PMID:29986156; (Pharyngula:Prim-5, RNA in situ) PMID:29986156
- tcf12: (Pharyngula:Prim-15, RNA in situ); (Pharyngula:High-pec, RNA in situ); 2 more
- pcgf6: (Hatching:Long-pec, RNA in situ) PMID:29985950
- srsf5a: (Larval:Protruding-mouth, RNA in situ) PMID:28934490
- hspa4a: (Hatching:Long-pec, RNA in situ) PMID:21557452; (Larval:Protruding-mouth, RNA in situ) PMID:21557452
- tcf21: (Pharyngula:High-pec, RNA in situ) PMID:21490065; (Pharyngula:Prim-5, RNA in situ) PMID:31852685; 5 more
- ntn1a: (Pharyngula:Prim-25, RNA in situ) PMID:25353184; (Larval:Protruding-mouth, RNA in situ) PMID:25353184; 1 more
- nr2f1a: (Pharyngula:Prim-15, RNA in situ); (Pharyngula:Prim-5, RNA in situ) PMID:22836912; 6 more
- wnt11f2: (Pharyngula:High-pec, RNA in situ); (Larval:Protruding-mouth, RNA in situ) PMID:26459057; 3 more
- myhz2: (Larval:Day 4, RNA in situ) PMID:23165295
- rnpc3: (Larval:Protruding-mouth, RNA in situ) PMID:24516132; (Hatching:Long-pec, RNA in situ) PMID:24516132
- bgnb: (Segmentation:26+ somites, RNA in situ); (Segmentation:20-25 somites, RNA in situ); 1 more
- slco2b1: (Segmentation:20-25 somites, RNA in situ); (Pharyngula:High-pec, RNA in situ); 3 more
- s100t: (Hatching:Long-pec, RNA-seq) PMID:41650465
- hlx1: (Segmentation:20-25 somites, RNA in situ); (Hatching:Long-pec, RNA in situ); 3 more
- grem1b: (Larval:Day 5, RNA in situ); (Pharyngula:High-pec, RNA in situ); 1 more
- mycb: (Hatching:Long-pec, RNA in situ) PMID:17553562; (Larval:Protruding-mouth, RNA in situ) PMID:17553562; 1 more
- mcama: (Hatching:Long-pec, RNA in situ); (Pharyngula:High-pec, RNA in situ)
- gfer: (Hatching:Long-pec, RNA in situ) PMID:22292055; (Pharyngula:Prim-5, RNA in situ) PMID:22292055; 2 more
- pkd2: (Larval:Protruding-mouth, RNA in situ) PMID:28271061; (Larval:Protruding-mouth, RNA in situ) PMID:16216239; 2 more
- trmt61a: (Pharyngula:Prim-15, RNA in situ); (Pharyngula:Prim-25, RNA in situ); 3 more
- alx4b: (Hatching:Long-pec, RNA in situ) PMID:24662046
- nr2f2: (Larval:Day 5, RNA in situ); (Pharyngula:Prim-15, RNA in situ); 9 more
- nrip1b: (Pharyngula:Prim-5, RNA in situ); (Segmentation:20-25 somites, RNA in situ); 1 more
- ecm2 (extracellular matrix protein 2, female organ and adipocyte specific): (Hatching:Long-pec, RNA in situ); (Pharyngula:High-pec, RNA in situ)
- bora: (Segmentation:26+ somites, RNA in situ); (Hatching:Long-pec, RNA in situ); 3 more
- gli1: (Pharyngula:High-pec, RNA in situ); (Pharyngula:Prim-25, RNA in situ); 2 more
- arl4cb (ARF like GTPase 4Cb): (Pharyngula:Prim-15, RNA in situ); (Pharyngula:Prim-25, RNA in situ)
- fbln7: (Larval:Protruding-mouth, RNA in situ) PMID:24694933
- mmp15b (matrix metallopeptidase 15b): (Hatching:Long-pec, RNA in situ) PMID:22684036; (Pharyngula:Prim-5, RNA in situ) PMID:22684036; 2 more
- scxa: (Hatching:Long-pec, RNA in situ) PMID:24803652; (Larval:Protruding-mouth, RNA in situ) PMID:24803652; 2 more
- sema3fa: (Hatching:Long-pec, RNA in situ) PMID:17699608; (Larval:Protruding-mouth, RNA in situ) PMID:17879313; 3 more
- pdzrn4 (PDZ domain containing ring finger 4): (Pharyngula:Prim-25, RNA in situ); (Segmentation:26+ somites, RNA in situ); 5 more
- hs6st2: (Hatching:Long-pec, RNA in situ) PMID:17075883; (Segmentation:14-19 somites, RNA in situ) PMID:17075883; 1 more
- sb:eu824: (Pharyngula:High-pec, RNA in situ); (Pharyngula:Prim-25, RNA in situ); 5 more
- emilin3a (elastin microfibril interfacer 3a): (Hatching:Long-pec, RNA in situ) PMID:38456586
- tgfb3: (Hatching:Long-pec, RNA in situ) PMID:20406684
- rcl1: (Segmentation:26+ somites, RNA in situ); (Pharyngula:High-pec, RNA in situ); 5 more
- zgc:101858: (Pharyngula:High-pec, RNA in situ); (Pharyngula:Prim-25, RNA in situ); 5 more
- shox (shox homeobox): (Larval:Protruding-mouth, RNA in situ) PMID:21731768
- mir27b: (Larval:Day 4, RNA in situ) PMID:28625871
- dspa: (Larval:Day 5, RNA in situ) PMID:29522173; (Larval:Day 4, RNA in situ) PMID:29522173; 1 more
- col14a1a (collagen, type XIV, alpha 1a): (Hatching:Long-pec, RNA in situ) PMID:23325806
- eif2b5: (Segmentation:26+ somites, RNA in situ); (Pharyngula:High-pec, RNA in situ); 5 more
- epas1a: (Larval:Day 4, RNA in situ) PMID:27222589
- wwp2: (Hatching:Long-pec, RNA in situ) PMID:21288128
- suz12a: (Hatching:Long-pec, RNA in situ) PMID:29985950
- pou3f3a: (Pharyngula:High-pec, RNA in situ); (Pharyngula:Prim-25, RNA in situ); 2 more
- lmo4la: (Segmentation:20-25 somites, RNA in situ) PMID:14516683; (Segmentation:20-25 somites, RNA in situ); 7 more
- myb (MYB proto-oncogene, transcription factor): (Larval:Day 5, RNA in situ) PMID:17157041
- hoxa3a: (Larval:Protruding-mouth, RNA in situ) PMID:20498049; (Hatching:Long-pec, RNA in situ) PMID:17416673
- pkp1b: (Pharyngula:Prim-5, RNA in situ); (Segmentation:26+ somites, RNA in situ); 5 more
- hand2: (Segmentation:20-25 somites, RNA in situ); (Pharyngula:Prim-15, RNA in situ) PMID:17166927; 38 more
- dnmt3ab: (Larval:Protruding-mouth, RNA in situ) PMID:24509247; (Hatching:Long-pec, RNA in situ) PMID:24509247; 1 more
- ccm2: (Hatching:Long-pec, RNA in situ) PMID:16873582
- ntn2: (Larval:Protruding-mouth, RNA in situ) PMID:15973704; (Hatching:Long-pec, RNA in situ) PMID:15973704
- irx5a: (Pharyngula:Prim-25, RNA in situ); (Pharyngula:Prim-5, RNA in situ); 4 more
- casp10: (Hatching:Long-pec, RNA in situ) PMID:29791492; (Larval:Protruding-mouth, RNA in situ) PMID:29791492; 1 more
- jun: (Hatching:Long-pec, RNA in situ); (Pharyngula:High-pec, RNA in situ); 1 more
- pcna: (Pharyngula:Prim-15, RNA in situ) PMID:25058015; (Pharyngula:High-pec, RNA in situ) PMID:25058015; 1 more
- dnmt3bb.3: (Pharyngula:Prim-25, RNA in situ) PMID:24123478; (Larval:Protruding-mouth, RNA in situ) PMID:24123478; 1 more
- ecrg4a: (Pharyngula:High-pec, RNA in situ); (Larval:Day 5, RNA in situ); 1 more
- itga5: (Pharyngula:Prim-15, RNA in situ) PMID:25810090; (Segmentation:20-25 somites, RNA in situ) PMID:25810090; 1 more
- mynn: (Larval:Protruding-mouth, RNA in situ) PMID:35712083; (Hatching:Long-pec, RNA in situ) PMID:35712083
- casp9: (Hatching:Pec-fin, RNA in situ) PMID:31492028; (Hatching:Long-pec, RNA in situ) PMID:31492028; 2 more
- ctsk (cathepsin K): (Hatching:Long-pec, RNA in situ) PMID:33806930; (Larval:Protruding-mouth, RNA in situ) PMID:33806930; 1 more
- ccdc86: (Pharyngula:Prim-25, RNA in situ); (Segmentation:26+ somites, RNA in situ); 5 more
- ctbp2a: (Pharyngula:Prim-15, RNA in situ); (Segmentation:14-19 somites, RNA in situ); 1 more
- met: (Hatching:Long-pec, RNA in situ); (Pharyngula:High-pec, RNA in situ)
- casp6a: (Hatching:Long-pec, RNA in situ) PMID:29791492; (Larval:Day 4, RNA in situ) PMID:29791492; 1 more
- pdgfbb: (Pharyngula:Prim-15, RNA in situ); (Segmentation:26+ somites, RNA in situ); 3 more
- ckmb: (Pharyngula:Prim-25, RNA in situ); (Pharyngula:Prim-15, RNA in situ)
- lrrc8aa: (Pharyngula:Prim-5, RNA in situ) PMID:31941702
- cabin1: (Larval:Protruding-mouth, RNA in situ) PMID:20652955; (Hatching:Long-pec, RNA in situ) PMID:20652955
- col2a1a: (Hatching:Long-pec, RNA in situ) PMID:22965233; (Hatching:Long-pec, RNA in situ) PMID:21723274; 24 more
- cldn5b: (Hatching:Long-pec, RNA in situ) PMID:34400136
- mir1-1: (Pharyngula:Prim-5, RNA in situ) PMID:33680101
- ltbp1 (latent transforming growth factor beta binding protein 1): (Pharyngula:Prim-5, RNA in situ) PMID:35320333
- ccnd2a: (Pharyngula:Prim-5, RNA in situ) PMID:16999953
- dusp6: (Pharyngula:Prim-25, RNA in situ) PMID:19887586; (Pharyngula:Prim-5, RNA in situ) PMID:19887586
- rarga: (Hatching:Long-pec, RNA in situ); (Pharyngula:Prim-15, RNA in situ); 6 more
- jag2b: (Segmentation:20-25 somites, RNA in situ); (Pharyngula:Prim-15, RNA in situ); 3 more
- ttc27: (Segmentation:20-25 somites, RNA in situ); (Segmentation:26+ somites, RNA in situ); 1 more
- smad1: (Hatching:Long-pec, RNA in situ) PMID:31091229; (Larval:Day 4, RNA in situ) PMID:31091229
- dre-mir-23b: (Hatching:Long-pec, RNA in situ) PMID:27471470
- raph1b: (Pharyngula:High-pec, RNA in situ); (Hatching:Long-pec, RNA in situ)
- fgf8a: (Hatching:Long-pec, RNA in situ) PMID:19562753; (Hatching:Long-pec, RNA in situ) PMID:37107596; 1 more
- otx2a: (Pharyngula:Prim-5, RNA in situ); (Pharyngula:Prim-15, RNA in situ); 3 more
- gulp1a: (Pharyngula:High-pec, RNA in situ); (Hatching:Long-pec, RNA in situ)
- tncb: (Segmentation:20-25 somites, RNA in situ) PMID:23922799
- dnajc2: (Segmentation:20-25 somites, RNA in situ); (Pharyngula:Prim-25, RNA in situ); 3 more
- selenbp1: (Larval:Protruding-mouth, RNA in situ) PMID:29738878
- ctsba: (Hatching:Long-pec, RNA in situ) PMID:16680726
- rarab: (Hatching:Long-pec, RNA in situ); (Pharyngula:High-pec, RNA in situ); 3 more
- hoxc4a: (Pharyngula:Prim-15, RNA in situ); (Pharyngula:Prim-25, RNA in situ); 5 more
- utp20 (UTP20 small subunit processome component): (Pharyngula:Prim-25, RNA in situ); (Pharyngula:Prim-5, RNA in situ); 3 more
- tfeb: (Larval:Protruding-mouth, RNA in situ) PMID:21932325
- plagx: (Hatching:Long-pec, RNA in situ) PMID:16378757; (Pharyngula:Prim-25, RNA in situ) PMID:16378757
- tsku: (Pharyngula:High-pec, RNA in situ); (Segmentation:20-25 somites, RNA in situ); 5 more
- pmpca: (Pharyngula:Prim-15, RNA in situ); (Pharyngula:Prim-25, RNA in situ); 2 more
- pcsk5b: (Larval:Protruding-mouth, RNA in situ) PMID:20882679; (Pharyngula:Prim-25, RNA in situ) PMID:20882679; 1 more
- tle3a: (Hatching:Long-pec, RNA in situ); (Pharyngula:High-pec, RNA in situ)
- hoxb5a: (Pharyngula:Prim-25, RNA in situ); (Larval:Protruding-mouth, RNA in situ) PMID:18832391; 4 more
- unc45a (unc-45 myosin chaperone A): (Larval:Day 5, RNA in situ) PMID:18462713; (Hatching:Long-pec, RNA in situ) PMID:23144999; 1 more
- crtap: (Pharyngula:Prim-25, RNA in situ); (Pharyngula:High-pec, RNA in situ); 2 more
- psmb1: (Pharyngula:Prim-5, RNA in situ) PMID:39171526; (Hatching:Long-pec, RNA in situ) PMID:39171526
- ppp3ccb: (Larval:Protruding-mouth, RNA in situ) PMID:20652955; (Hatching:Long-pec, RNA in situ) PMID:20652955
- gdf11: (Larval:Protruding-mouth, RNA in situ) PMID:18367159; (Larval:Day 4, RNA in situ) PMID:18367159
- mical2a: (Pharyngula:Prim-5, RNA in situ) PMID:21035094; (Larval:Protruding-mouth, RNA in situ) PMID:21035094
- fgf20b: (Segmentation:20-25 somites, RNA in situ) PMID:21621510; (Pharyngula:Prim-25, RNA in situ) PMID:21621510
- egr1: (Pharyngula:Prim-15, RNA in situ) PMID:23209659
- cav1: (Larval:Protruding-mouth, RNA in situ) PMID:17550965
- apoeb: (Larval:Day 5, RNA in situ) PMID:25633982; (Larval:Day 4, RNA in situ) PMID:25633982; 1 more
- col6a2: (Pharyngula:Prim-15, RNA in situ); (Pharyngula:High-pec, RNA in situ); 3 more
- mab21l2: (Larval:Day 4, RNA in situ) PMID:29601828; (Hatching:Long-pec, RNA in situ); 9 more
- slc12a2: (Pharyngula:Prim-25, RNA in situ); (Pharyngula:Prim-15, RNA in situ); 6 more
- rfc5: (Hatching:Long-pec, RNA in situ) PMID:39368701
- meis2b: (Pharyngula:High-pec, RNA in situ); (Hatching:Long-pec, RNA in situ)
- robo1: (Pharyngula:Prim-25, RNA in situ); (Pharyngula:Prim-5, RNA in situ); 5 more
- gins3 (GINS complex subunit 3): (Segmentation:20-25 somites, RNA in situ); (Pharyngula:High-pec, RNA in situ); 5 more
- sox2ot: (Pharyngula:Prim-5, RNA in situ) PMID:19767420
- dhrs3a: (Pharyngula:Prim-25, RNA in situ); (Pharyngula:Prim-15, RNA in situ)
- loxl3b: (Hatching:Long-pec, RNA in situ); (Pharyngula:High-pec, RNA in situ)
- trib3: (Larval:Protruding-mouth, RNA in situ) PMID:27851892
- rab11bb: (Larval:Day 4, RNA in situ) PMID:31884948
- slc35d1a: (Pharyngula:High-pec, RNA in situ); (Hatching:Long-pec, RNA in situ)
- adgrg6: (Hatching:Long-pec, RNA in situ); (Pharyngula:High-pec, RNA in situ)
- ptn (pleiotrophin): (Pharyngula:Prim-25, RNA in situ); (Pharyngula:Prim-15, RNA in situ)
- vdrb: (Pharyngula:Prim-15, RNA in situ); (Pharyngula:High-pec, RNA in situ); 2 more
- fgf17: (Hatching:Long-pec, RNA in situ) PMID:19562753
- glcea: (Pharyngula:Prim-25, RNA in situ); (Segmentation:26+ somites, RNA in situ); 5 more
- wif1 (wnt inhibitory factor 1): (Hatching:Long-pec, RNA in situ); (Pharyngula:High-pec, RNA in situ)
- satb2 (SATB homeobox 2): (Hatching:Long-pec, RNA in situ) PMID:23555697; (Pharyngula:Prim-25, RNA in situ) PMID:23555697
- dre-mir-143-1: (Larval:Protruding-mouth, RNA in situ) PMID:20460367; (Larval:Day 5, RNA in situ) PMID:20460367
- aldh1a2: (Pharyngula:Prim-15, RNA in situ) PMID:11688558
- fignl2: (Hatching:Long-pec, RNA in situ) PMID:33069857
- pccb: (Hatching:Long-pec, RNA in situ); (Pharyngula:High-pec, RNA in situ)
- grna.1 (granulin a, tandem duplicate 1): (Larval:Protruding-mouth, RNA in situ) PMID:16277664
- casp3a: (Hatching:Long-pec, immunohistochemistry) PMID:16339308; (Larval:Protruding-mouth, RNA in situ) PMID:31492028; 2 more
- rasgef1bb: (Hatching:Long-pec, RNA in situ); (Pharyngula:High-pec, RNA in situ)
- dlc: (Pharyngula:Prim-25, RNA in situ); (Pharyngula:Prim-15, RNA in situ); 4 more
- sox1a: (Pharyngula:Prim-15, RNA in situ) PMID:31373552; (Hatching:Long-pec, RNA in situ); 3 more
- edar: (Hatching:Long-pec, RNA in situ) PMID:26134525; (Hatching:Pec-fin, RNA in situ) PMID:26134525; 1 more
- ptprfa: (Larval:Protruding-mouth, RNA in situ) PMID:11731262
- enpp2: (Pharyngula:Prim-25, RNA in situ) PMID:22821873; (Hatching:Long-pec, RNA in situ) PMID:22821873; 2 more
- ocrl: (Larval:Day 5, RNA in situ) PMID:31811534
- irx6a: (Segmentation:20-25 somites, RNA in situ); (Pharyngula:Prim-15, RNA in situ); 3 more
- pecam1a: (Hatching:Long-pec, RNA in situ) PMID:34400136
- hpdb: (Hatching:Long-pec, RNA in situ); (Segmentation:26+ somites, RNA in situ); 4 more
- pthlhb: (Larval:Day 4, RNA in situ) PMID:22761277
- gjd2b: (Segmentation:14-19 somites, RNA in situ); (Pharyngula:Prim-25, RNA in situ); 4 more
- wnt11: (Pharyngula:Prim-25, RNA in situ); (Pharyngula:Prim-15, RNA in situ)
- col22a1: (Hatching:Long-pec, RNA in situ) PMID:30541770; (Larval:Day 4, RNA in situ) PMID:30541770
- serp1: (Pharyngula:High-pec, RNA in situ); (Hatching:Long-pec, RNA in situ)
- mrps27: (Segmentation:20-25 somites, RNA in situ); (Pharyngula:Prim-25, RNA in situ); 5 more
- mecom: (Hatching:Long-pec, RNA in situ) PMID:23109401; (Hatching:Pec-fin, RNA in situ) PMID:23109401; 1 more
- fancg: (Hatching:Long-pec, RNA in situ) PMID:19101574
- rab3c: (Pharyngula:Prim-5, RNA in situ) PMID:20463035; (Hatching:Long-pec, RNA in situ) PMID:20463035; 7 more
- dact2: (Larval:Day 4, RNA in situ) PMID:31983425; (Larval:Protruding-mouth, RNA in situ) PMID:31983425; 1 more
- slc52a3-2b (solute carrier family 52 member 3-2b): (Pharyngula:Prim-25, RNA in situ); (Pharyngula:Prim-5, RNA in situ); 3 more
- ahctf1: (Pharyngula:Prim-5, RNA in situ) PMID:19073184; (Larval:Protruding-mouth, RNA in situ) PMID:19073184; 1 more
- sh2b3: (Larval:Day 4, RNA in situ) PMID:40915553; (Larval:Day 5, RNA in situ) PMID:40915553; 1 more
- smoc1: (Hatching:Long-pec, RNA in situ) PMID:21194680
- hoxb6a: (Segmentation:14-19 somites, RNA in situ)
- cxcl12b: (Pharyngula:Prim-25, RNA in situ); (Pharyngula:Prim-5, RNA in situ); 5 more
- hddc3: (Larval:Day 5, RNA in situ)
- soat1: (Pharyngula:Prim-5, RNA in situ) PMID:27936201
- sox5: (Pharyngula:Prim-15, RNA in situ); (Pharyngula:High-pec, RNA in situ); 2 more
- adgra3: (Hatching:Long-pec, RNA in situ) PMID:23821037
- mir140: (Larval:Protruding-mouth, RNA in situ) PMID:21288128; (Hatching:Long-pec, RNA in situ) PMID:21288128
- fabp3: (Pharyngula:Prim-25, RNA in situ) PMID:17480210
- ddr2a: (Larval:Protruding-mouth, RNA-seq) PMID:42323896; (Larval:Day 5, RNA-seq) PMID:42323896
- mir145: (Hatching:Long-pec, RNA in situ) PMID:19805048
- nr2f5: (Segmentation:26+ somites, RNA in situ); (Segmentation:14-19 somites, RNA in situ); 8 more
- abcb5 (ATP binding cassette subfamily B member 5): (Larval:Day 5, RNA in situ)
- caspb: (Hatching:Long-pec, RNA in situ) PMID:29791492; (Hatching:Long-pec, RNA in situ) PMID:30076291; 6 more
- cct4: (Hatching:Long-pec, RNA in situ); (Pharyngula:Prim-25, RNA in situ); 5 more
- yap1: (Larval:Day 4, RNA in situ) PMID:24598795; (Larval:Protruding-mouth, RNA in situ) PMID:29859190; 1 more
- mir200b: (Hatching:Pec-fin, RNA in situ) PMID:21791527
- en2a: (Pharyngula:Prim-25, RNA in situ) PMID:20573696
- got2b: (Pharyngula:Prim-5, RNA in situ); (Segmentation:20-25 somites, RNA in situ); 3 more
- capzb: (Larval:Protruding-mouth, RNA in situ) PMID:26758871; (Hatching:Long-pec, RNA in situ) PMID:26758871
- tnmd: (Larval:Day 4, RNA in situ) PMID:24803652; (Larval:Protruding-mouth, RNA in situ) PMID:24803652; 2 more
- sb:eu538: (Segmentation:26+ somites, RNA in situ); (Segmentation:14-19 somites, RNA in situ); 4 more
- fbln2: (Pharyngula:Prim-15, RNA in situ); (Hatching:Long-pec, RNA in situ); 2 more
- trmt1: (Segmentation:20-25 somites, RNA in situ); (Pharyngula:Prim-5, RNA in situ); 1 more
- hgfb: (Hatching:Long-pec, RNA in situ) PMID:19035351; (Pharyngula:Prim-15, RNA in situ) PMID:19732764; 4 more
- sh2b2 (SH2B adaptor protein 2): (Larval:Day 4, RNA in situ) PMID:40915553; (Larval:Days 7-13, RNA in situ) PMID:40915553; 1 more
- gpia: (Hatching:Pec-fin, RNA in situ) PMID:19166981
- dlx4b: (Segmentation:14-19 somites, RNA in situ) PMID:12070088; (Pharyngula:Prim-5, RNA in situ); 8 more
- col11a2: (Larval:Protruding-mouth, RNA in situ) PMID:30539698; (Larval:Protruding-mouth, RNA in situ) PMID:30249781; 1 more
- ntd5: (Larval:Day 5, RNA in situ)
- sema4c: (Segmentation:26+ somites, RNA in situ); (Hatching:Long-pec, RNA in situ); 5 more
- scpp5: (Juvenile:Days 45-89, RT-PCR) PMID:40574420
- canx: (Hatching:Pec-fin, RNA in situ) PMID:23873374; (Hatching:Long-pec, RNA in situ) PMID:23873374; 6 more
- igf3: (Segmentation:14-19 somites, RNA in situ) PMID:24929032; (Pharyngula:Prim-5, RNA in situ) PMID:24929032
- ets1 (ETS proto-oncogene 1, transcription factor): (Larval:Protruding-mouth, RNA in situ) PMID:31645763
- zeb2a: (Hatching:Long-pec, RNA in situ) PMID:18351671; (Larval:Protruding-mouth, RNA in situ) PMID:18351671; 1 more
- smarcad1a: (Hatching:Long-pec, RNA in situ) PMID:34296799; (Larval:Protruding-mouth, RNA in situ) PMID:34296799
- cdon: (Hatching:Long-pec, RNA in situ); (Pharyngula:High-pec, RNA in situ); 2 more
- syvn1: (Larval:Protruding-mouth, RNA in situ) PMID:27851892
- calb2b: (Larval:Protruding-mouth, immunohistochemistry) PMID:21791527; (Hatching:Pec-fin, immunohistochemistry) PMID:21791527
- nrip1a: (Pharyngula:Prim-25, RNA in situ); (Pharyngula:Prim-5, RNA in situ); 3 more
- chtf18 (CTF18, chromosome transmission fidelity factor 18 homolog (S. cerevisiae)): (Hatching:Long-pec, RNA in situ); (Pharyngula:Prim-15, RNA in situ); 5 more
- fosl2: (Larval:Day 4, RNA in situ) PMID:36077499
- ccdc3b: (Pharyngula:High-pec, RNA in situ); (Larval:Protruding-mouth, RNA in situ) PMID:26740941; 5 more
- bambib: (Pharyngula:High-pec, RNA in situ); (Hatching:Long-pec, RNA in situ); 2 more
- ptgs2a: (Larval:Day 4, RNA in situ) PMID:12011329
- uhrf1: (Larval:Day 5, RNA in situ) PMID:33465110; (Larval:Day 5, RNA in situ) PMID:17242348; 3 more
- camk4: (Hatching:Long-pec, RNA in situ); (Pharyngula:High-pec, RNA in situ); 2 more
- tie1: (Pharyngula:Prim-25, RNA in situ) PMID:31974005; (Pharyngula:Prim-25, RNA in situ) PMID:30067987; 1 more
- kita: (Pharyngula:Prim-25, RNA in situ); (Segmentation:26+ somites, RNA in situ); 4 more
- uncx4.1: (Pharyngula:Prim-15, RNA in situ) PMID:31193955
- kcnj4: (Larval:Protruding-mouth, RNA in situ) PMID:34558132
- vim: (Juvenile:Days 45-89, RT-PCR) PMID:40574420
- ltbp3: (Pharyngula:Prim-5, RNA in situ) PMID:28746880
- nav3: (Pharyngula:Prim-5, RNA in situ) PMID:21471154; (Pharyngula:Prim-25, RNA in situ) PMID:21471154; 1 more
- nell2b: (Hatching:Long-pec, RNA in situ) PMID:35691514
- col4a5: (Segmentation:26+ somites, RNA in situ); (Hatching:Long-pec, RNA in situ); 6 more
- mmp14b: (Larval:Protruding-mouth, RNA in situ) PMID:23326364; (Hatching:Long-pec, RNA in situ) PMID:23326364
- gbx2: (Pharyngula:Prim-5, RNA in situ) PMID:17067785; (Pharyngula:Prim-5, RNA in situ) PMID:29289755; 4 more
- ephb3b: (Segmentation:26+ somites, RNA in situ); (Pharyngula:Prim-5, RNA in situ); 5 more
- tfap2b (transcription factor AP-2 beta): (Pharyngula:High-pec, RNA in situ); (Pharyngula:Prim-5, RNA in situ); 5 more
- pcdh18b: (Pharyngula:Prim-25, RNA in situ) PMID:18415941; (Pharyngula:High-pec, RNA in situ) PMID:18415941; 2 more
- micall1a: (Larval:Protruding-mouth, RNA in situ) PMID:21035094
- chn1: (Larval:Day 5, RNA in situ) PMID:16569702; (Larval:Protruding-mouth, RNA in situ) PMID:16569702; 2 more

Structure: pharyngeal arch
One of a series of paired bony or cartilaginous arches that develop along the lateral walls of the foregut. The pharyngeal arches have developmental contributions from endoderm, mesoderm, and neural crest cells and are separated by anterior lateral endoderm out-pockets known as pharyngeal pouches. There are seven pharyngeal arches.
Identifier: ZFA:0001306
Synonyms: pharyngeal arches
Parent terms: is a multi-tissue structure; part of head
Child terms with annotated genes: pharyngeal pouch (86); pharyngeal musculature (74); pharyngeal arch 2 (211); pharyngeal arch 1 (363); pharyngeal arch 3-7 (995); pharyngeal vasculature (49)
